Relations of Homo sapiens ETHE1 in curated interaction databases, through Pathway Commons

ETHE1 interacts with ACO2 (BioGRID) [PMID 31536960]; APP (BioGRID) [PMID 21832049]; ATG9A (IntAct/BioGRID) [PMID 32296183]; ATP6V1H (IntAct) [PMID 16169070]; CFL2 (BioGRID) [PMID 31536960]; CLIC4 (BioGRID) [PMID 31536960]; COA7 (BioGRID) [PMID 31536960]; CYB5A (BioGRID) [PMID 31536960]; DNPH1 (HPRD) [PMID 16169070]; EHHADH (BioGRID) [PMID 31536960]; FDX2 (BioGRID) [PMID 31536960]; FGL1 (IntAct/BioGRID) [PMID 26186194, 28514442, 33961781]; FH (BioGRID) [PMID 31536960]; FXN (BioGRID) [PMID 31536960]; GATD3 (BioGRID) [PMID 31536960]; GLRX5 (BioGRID) [PMID 31536960]; GMPS (BioGRID) [PMID 31536960]; GORASP2 (IntAct/BioGRID) [PMID 32296183]; GRHPR (BioGRID) [PMID 31536960]; GSTO1 (BioGRID) [PMID 31536960]; GSTP1 (BioGRID) [PMID 31536960]; HDAC1 (BioGRID) [PMID 17353187]; HNRNPH1 (BioGRID) [PMID 26760575]; IDH1 (BioGRID) [PMID 26344197]; IGSF21 (IntAct/BioGRID) [PMID 16169070].
ETHE1 interacts with KRTAP19-2 (IntAct/BioGRID) [PMID 32296183]; LRIF1 (BioGRID/HPRD) [PMID 16169070]; NDUFS7 (IntAct/BioGRID) [PMID 24344204]; NIT2 (BioGRID) [PMID 31536960]; PMPCA (BioGRID) [PMID 31536960]; POGLUT3 (BioGRID) [PMID 31536960]; PPA1 (BioGRID) [PMID 31536960]; PRNP (IntAct/BioGRID) [PMID 29791485]; RELA (BioGRID/HPRD) [PMID 12398897, 17353187]; RIF1 (IntAct) [PMID 16169070]; SIRT3 (BioGRID) [PMID 31108370]; SIRT4 (IntAct) [PMID 25525879]; SLCO2B1 (HPRD) [PMID 16169070]; SUCLG1 (BioGRID) [PMID 31536960]; SUCLG2 (BioGRID) [PMID 31536960]; TP53 (BioGRID) [PMID 17353187]; TPI1 (BioGRID) [PMID 31536960]; TRIM67 (BioGRID) [PMID 36215168]; TUBA8 (BioGRID) [PMID 31536960]; TXN2 (IntAct/BioGRID) [PMID 32296183]; YARS2 (BioGRID) [PMID 31536960]; ZRANB1 (BioGRID) [PMID 35944360].